Organism: Homo sapiens
Source: TargetScan Human 7.2
Method: predicted from conserved seed matches in 3' UTRs; 8mer sites are usually the strongest, then 7mer-m8 and 7mer-A1

Predicted targets whose best site is 3comp (2):
FMR1 TNRC6A

Predicted targets whose best site is 7mer-a1 (118):
- ABHD3 (abhydrolase domain containing 3, phospholipase)
- ABRAXAS2 (abraxas 2, BRISC complex subunit)
- AGO1 (argonaute RISC component 1)
- ANKRD13B (ankyrin repeat domain 13B)
- APC (APC regulator of Wnt signaling pathway)
- ARHGAP24 (Rho GTPase activating protein 24)
- ARHGAP29 (Rho GTPase activating protein 29)
- ARX (aristaless related homeobox)
- ATP2C1 (ATPase secretory pathway Ca2+ transporting 1)
- ATXN7L1 (ataxin 7 like 1)
- AZGP1 (alpha-2-glycoprotein 1, zinc-binding)
- AZIN1 (antizyme inhibitor 1)
- BCAT1 (branched chain amino acid transaminase 1)
- BCL7A (BAF chromatin remodeling complex subunit BCL7A)
- BLCAP (BLCAP apoptosis inducing factor)
- BNC1 (basonuclin zinc finger protein 1)
- CAMSAP1 (calmodulin regulated spectrin associated protein 1)
- CCDC88A (coiled-coil and HOOK domain protein 88A)
- CDH6 (cadherin 6)
- CDK2 (cyclin dependent kinase 2)
- CELF1 (CUGBP Elav-like family member 1)
- COL4A4 (collagen type IV alpha 4 chain)
- CPEB1 (cytoplasmic polyadenylation element binding protein 1)
- CPEB2 (cytoplasmic polyadenylation element binding protein 2)
- CPEB3 (cytoplasmic polyadenylation element binding protein 3)
- CPEB4 (cytoplasmic polyadenylation element binding protein 4)
- CSNK1A1 (casein kinase 1 alpha 1)
- DDX6 (DEAD-box helicase 6)
- DKK1 (dickkopf Wnt signaling pathway inhibitor 1)
- EIF5 (eukaryotic translation initiation factor 5)
- ERBB4 (erb-b2 receptor tyrosine kinase 4)
- ESRP1 (epithelial splicing regulatory protein 1)
- FAM78A (family with sequence similarity 78 member A)
- FGF9 (fibroblast growth factor 9)
- FILIP1L (filamin A interacting protein 1 like)
- FOXF2 (forkhead box F2)
- FOXJ3 (forkhead box J3)
- FOXK2 (forkhead box K2)
- FOXP1 (forkhead box P1)
- FSTL5 (follistatin like 5)
- FZD6 (frizzled class receptor 6)
- GNPTG (N-acetylglucosamine-1-phosphate transferase subunit gamma)
- GRIN2A (glutamate ionotropic receptor NMDA type subunit 2A)
- GUF1 (GTP binding elongation factor GUF1)
- HAUS6 (HAUS augmin like complex subunit 6)
- HBP1 (HMG-box transcription factor 1)
- HIVEP2 (HIVEP zinc finger 2)
- HIVEP3 (HIVEP zinc finger 3)
- HNRNPUL1 (heterogeneous nuclear ribonucleoprotein U like 1)
- HOXB3 (homeobox B3)
- ITGB4 (integrin subunit beta 4)
- KAT6A (lysine acetyltransferase 6A)
- KBTBD2 (kelch repeat and BTB domain containing 2)
- KCNA1 (potassium voltage-gated channel subfamily A member 1)
- KCND2 (potassium voltage-gated channel subfamily D member 2)
- LAMP2 (lysosome associated membrane protein 2)
- LCLAT1 (lysocardiolipin acyltransferase 1)
- LMX1A (LIM homeobox transcription factor 1 alpha)
- LRRC4C (leucine rich repeat containing 4C)
- MACC1 (MET transcriptional regulator MACC1)
- MAJIN (membrane anchored junction protein)
- MAP1B (microtubule associated protein 1B)
- MBNL1 (muscleblind like splicing regulator 1)
- MEF2A (myocyte enhancer factor 2A)
- MON2 (MON2 regulator of endosome-to-Golgi trafficking)
- MTMR4 (myotubularin related protein 4)
- MYBL1 (MYB proto-oncogene like 1)
- MYLK (myosin light chain kinase)
- MYOCD (myocardin)
- NELL2 (neural EGFL like 2)
- NOS1AP (nitric oxide synthase 1 adaptor protein)
- NR2F2 (nuclear receptor subfamily 2 group F member 2)
- OTUD7B (OTU deubiquitinase 7B)
- PAFAH1B1 (platelet activating factor acetylhydrolase 1b regulatory subunit 1)
- PAG1 (phosphoprotein membrane anchor with glycosphingolipid microdomains 1)
- PAQR3 (progestin and adipoQ receptor family member 3)
- PIGA (phosphatidylinositol glycan anchor biosynthesis class A)
- PPP1R9A (protein phosphatase 1 regulatory subunit 9A)
- PROX1 (prospero homeobox 1)
- PTPRG (protein tyrosine phosphatase receptor type G)
- RAB5C (RAB5C, member RAS oncogene family)
- RAB8A (RAB8A, member RAS oncogene family)
- RASGEF1A (RasGEF domain family member 1A)
- RBBP6 (RB binding protein 6, ubiquitin ligase)
- RBM33 (RNA binding motif protein 33)
- RCHY1 (ring finger and CHY zinc finger domain containing 1)
- RECK (reversion inducing cysteine rich protein with kazal motifs)
- RNF216 (ring finger protein 216)
- RNLS (renalase, FAD dependent amine oxidase)
- RORB (RAR related orphan receptor B)
- RTN1 (reticulon 1)
- SAMD14 (sterile alpha motif domain containing 14)
- SERAC1 (serine active site containing 1)
- SKIDA1 (SKI/DACH domain containing 1)
- SLAIN1 (SLAIN family member 1)
- SLC17A6 (solute carrier family 17 member 6)
- SLC25A12 (solute carrier family 25 member 12)
- SP3 (Sp3 transcription factor)
- STK38L (serine/threonine kinase 38 like)
- TANC2 (tetratricopeptide repeat, ankyrin repeat and coiled-coil containing 2)
- TAOK1 (TAO kinase 1)
- TAPT1 (transmembrane anterior posterior transformation 1)
- TESK2 (testis associated actin remodelling kinase 2)
- TLX1 (T cell leukemia homeobox 1)
- TNIK (TRAF2 and NCK interacting kinase)
- TOX3 (TOX high mobility group box family member 3)
- TSHZ2 (teashirt zinc finger homeobox 2)
- UBE3A (ubiquitin protein ligase E3A)
- UHRF2 (ubiquitin like with PHD and ring finger domains 2)
- UNC79 (unc-79 subunit of NALCN channel complex)
- UVRAG (UV radiation resistance associated)
- VAPA (VAMP associated protein A)
- WDR20 (WD repeat domain 20)
- ZBTB12 (zinc finger and BTB domain containing 12)
- ZBTB18 (zinc finger and BTB domain containing 18)
- ZDHHC14 (zDHHC palmitoyltransferase 14)
- ZFHX4 (zinc finger homeobox 4)
- ZFPM1 (zinc finger protein, FOG family member 1)

Predicted targets whose best site is 7mer-m8 (693):
AAK1, ABCA1, ABI2, ABL2, AC022784.3, ACBD5, ACSBG1, ACVR1C, ADAM9, ADAMTS18, ADAT2, ADRB1, AEBP2, AGAP2, AGFG2, AGO3, AHNAK, AHSA2P, AJUBA, AKT1, AKTIP, ALG9, ALKBH5, ALX4, AMER2,
ANAPC16, ANKRD13C, ANKRD17, ANKRD33B, ANKRD50, ANKRD52, ANO6, AP1M1, APBB2, APP, ARHGAP31, ARHGEF10, ARHGEF18, ARHGEF3, ARHGEF7, ARID4A, ARID4B, ARIH1, ARL4C, ARMC8, ASB1, ASF1B, ASH1L, ASXL2, ASXL3,
ATAD2, ATAD2B, ATE1, ATG7, ATP2B2, ATXN1, B4GALT6, BAG2, BAHD1, BAMBI, BCL11B, BCL2L11, BICC1, BICRAL, BMPR2, BNC2, BNIP3L, BORCS7, BRMS1L, BRWD1, C2CD2, C2orf69, C3orf18, CA12, CACUL1,
CAMK2N1, CAPN7, CAPZA1, CC2D1A, CCDC25, CCND1, CCND2, CCNJ, CD226, CDC14A, CDC23, CDC25A, CDC27, CDC40, CDCA3, CDCA7, CDH20, CDK19, CDKN2AIP, CECR2, CEP128, CERS6, CFL2, CHAF1A, CHD2,
CHRM3, CLIP4, CLOCK, CMKLR1, CMTR2, CNKSR3, CNN1, CNNM3, CORO2A, CORO2B, CREBRF, CRIM1, CRK, CRTC2, CTSA, CUL3, CXCL14, CXCL8, CYB561D1, CYP26B1, DAPK2, DAZAP2, DCAF12, DCANP1, DCUN1D1,
DDHD1, DDX4, DENND5B, DERL2, DGKE, DHX40, DLGAP2, DNAJA2, DNAJB4, DNAJC27, DPP3, DPYSL5, DRD1, DUSP2, DYNC1LI2, E2F1, E2F2, E2F3, E2F5, ECT2, EEIG1, EEPD1, EFNB2, EGFR, EGLN1,
EIF2S1, ELOA, ELOVL6, EMSY, ENTREP2, EPAS1, EPGN, EPHA7, ERI1, ERICH3, ESR1, EXPH5, EZH1, FAM117A, FAM13C, FAM168A, FAM169A, FAM177A1, FAM219B, FAM222B, FAT4, FBXL4, FBXO10, FBXO11, FBXO39,
FBXO41, FEM1C, FGD4, FGD5, FGF10, FGF19, FGL2, FLT1, FMC1-LUC7L2, FMNL3, FNDC3A, FOXJ2, FOXL2, FRK, FRMD4A, FRMD4B, FRRS1L, FRS2, FSD1L, FYCO1, FZD3, G3BP1, GAB2, GALNT17, GIGYF1,
GINM1, GINS1, GINS4, GLIS3, GLO1, GMCL1, GNAL, GNB5, GNS, GPC6, GPR137C, GPR161, GPR6, GRHL2, GUCY1A1, HAPSTR1, HAUS8, HDAC4, HECTD2, HIP1, HK1, HLF, HMBOX1, HOOK3, HOXB13,
HP1BP3, HS2ST1, HS3ST4, IFFO1, IGF2BP1, IL1RAPL1, INHBA, INHBB, INO80, INTS6, IP6K1, IPCEF1, IPO7, IQSEC1, IQSEC2, IRAK2, IRF2BP2, IRF9, IRX4, ISM1, ISM2, ITFG1, ITGA2, ITGB8, ITPKB,
ITPRIPL2, JAZF1, JOSD1, JPT1, KANSL1, KAT2B, KAT7, KCNB1, KCNJ8, KCTD16, KDM2A, KIAA0513, KIAA1549, KIF1B, KIF26B, KIF3B, KIRREL1, KLF12, KLF3, KLHL11, KLHL15, KLHL18, KLHL2, KLHL28, KMT2C,
KMT5B, KMT5C, KPNA2, LAMA3, LAMP5, LCOR, LEF1, LETMD1, LGR4, LHX6, LHX8, LIF, LMO3, LRMDA, LRP8, LRRC40, LUC7L2, LYPD6, LYSMD3, MAML1, MANEAL, MAP3K1, MAP3K11, MAP3K2, MAPRE2,
MARCHF11, MARCHF8, MARK1, MBNL2, MBNL3, MCL1, MCM3, MED12L, MEF2C, METAP1, MEX3B, MFAP3L, MFN1, MFN2, MICAL3, MIER3, MINK1, MIXL1, MKNK2, MKRN1, MLLT10, MLLT6, MMP24, MNT, MOSPD2,
MRPS25, MSL1, MTERF4, MTMR3, MXI1, MYCN, MYO1D, MYRF, MYT1L, N4BP1, NAPEPLD, NBEAL2, NCOA3, NDNF, NEK10, NEK9, NEUROD1, NHLH2, NHLRC3, NHSL3, NKX3-1, NNAT, NPAS3, NPM1, NR2C1,
NR2C2, NR2E1, NR4A2, NR4A3, NRCAM, NTN4, ONECUT1, OPCML, ORMDL3, OSBPL5, OSTM1, OTUD4, OXR1, PAFAH2, PAK3, PAK5, PALLD, PAM, PAN3, PANK3, PARP6, PBX3, PCBD1, PCBP3, PCDH1,
PCDH17, PCDH7, PCDHA1, PCDHA10, PCDHA11, PCDHA12, PCDHA13, PCDHA2, PCDHA3, PCDHA4, PCDHA5, PCDHA6, PCDHA7, PCDHA8, PCDHA9, PCDHAC1, PCDHAC2, PCGF5, PDCD1LG2, PDCD4, PDLIM5, PEAK1, PFKP, PFN2, PGBD5,
PHACTR4, PHF2, PHF6, PHLPP2, PHYHIPL, PIGH, PIP4K2A, PKD1, PKD2, PKN2, PLAG1, PLAGL2, PLEKHA3, PLEKHM1, PLSCR4, PLXDC2, PLXNA1, PLXNC1, PMPCB, POLQ, POLR3G, PON2, POPDC1, POU2F1, POU6F1,
PPARGC1B, PPP1R37, PPP3R1, PPP6C, PRDM10, PRKACB, PRMT6, PRR16, PRRG1, PRRG4, PRRX1, PSEN1, PSMB5, PTCHD1, PTDSS1, PTGDR, PTPDC1, PTPN21, PTPRD, PTPRT, PURB, PXYLP1, QNG1, QSER1, RAB11FIP1,
RAB11FIP5, RAB21, RAB22A, RABEP1, RAD23B, RAI14, RAPGEF2, RAPGEFL1, RASSF2, RB1CC1, RBBP7, RBL1, RBMS2, REEP3, REST, RETREG3, RGL1, RGMA, RGMB, RGP1, RGS17, RHO, RHOC, RIMKLA, RIT1,
RND3, RNF150, RNF38, RNF6, ROCK2, RORA, RPP14, RPS6KA1, RPS6KA2, RPS6KA5, RPS6KA6, RRAGD, RSBN1, RSF1, RSRC2, RUBCN, RUNX1, RUNX3, SACK1F, SAMD12, SAR1B, SATB1, SBF1, SBNO1, SCD5,
SCIMP, SCN1A, SCN2A, SCN5A, SCRT2, SERP1, SERTAD4, SH2D5, SHF, SIK1, SIPA1L3, SIRPA, SKOR1, SLAIN2, SLC11A1, SLC16A12, SLC16A6, SLC16A9, SLC22A23, SLC22A5, SLC25A27, SLC25A51, SLC2A4, SLC33A1, SLC38A1,
SLC39A6, SLC40A1, SLC46A2, SLC46A3, SLC49A4, SLC67A2, SLC6A9, SLC7A2, SLC9A2, SLITRK3, SLK, SMAD2, SMTNL2, SNAPIN, SNTB2, SNX12, SNX21, SNX30, SNX8, SNX9, SOCS5, SP9, SPOPL, SPRED1, SPRTN,
SPRY4, SQSTM1, SRCIN1, SRRD, SRSF12, SS18L1, SSX2IP, ST3GAL1, ST8SIA2, STARD4, STK17B, STOX2, STRIP2, SUCO, SUV39H2, SUZ12, SYAP1, SYNRG, SYT14, SYTL4, TAGAP, TAL1, TAOK2, TARDBP, TAS1R1,
TBC1D2, TBC1D20, TBC1D30, TBC1D8B, TBCEL, TCF20, TCF7L1, TENT5C, TET1, TET2, TET3, TIAM1, TIFAB, TIMM17A, TIMP3, TLE4, TLR4, TM4SF1, TMCC1, TMEM100, TMEM123, TMEM167A, TMEM233, TMEM25, TMEM260,
TMUB2, TNFAIP1, TNKS2, TNR, TNRC6C, TNS1, TP53INP1, TP53INP2, TP53RK, TP73, TRAPPC14, TRHDE, TRIM2, TRIM36, TRIM44, TRIM66, TRIM71, TRIM8, TRIP11, TRIR, TRPM3, TRPS1, TRPV6, TSHZ3, TTC9,
TTF2, TTPAL, TUSC2, TVP23B, TWF1, TXLNA, TXNIP, UBASH3B, UBE2J1, UBE2Q2, UBE2R2, UBE2W, UBR3, UEVLD, UHMK1, ULK1, UNC80, UNK, UNKL, UPF3A, USP24, USP42, USP46, USP53, UTP25,
VEGFA, VLDLR, VSX1, WDFY2, WDR37, WEE1, WFS1, WIPF2, WNT9A, WNT9B, YOD1, YPEL2, YTHDF3, ZBTB20, ZBTB21, ZBTB33, ZBTB43, ZBTB44, ZBTB47, ZBTB6, ZBTB7A, ZBTB9, ZC3H12C, ZDHHC8, ZDHHC9,
ZFP36L2, ZFP91, ZFPM2, ZFYVE26, ZKSCAN1, ZNF236, ZNF362, ZNF385A, ZNF436, ZNF512B, ZNF597, ZNF652, ZNF697, ZNF704, ZNF800, ZNF827, ZNFX1, ZRANB1

Predicted targets whose best site is 8mer (205):
A1CF, AGPS, AHR, AKAP19, AKAP5, ANKRD54, APOC2, APOC4, ARHGAP30, ARHGEF17, ARID5B, ASAP1, ASF1A, ATF6B, ATXN3, BARX2, BCL6, BLOC1S5, BTBD7, BTG1, C5orf24, CADM2, CELF2, CFAP44, CHD1,
CHD7, CMPK1, CNOT6, COL4A2, CREB5, CROT, CUX2, DCAF5, DCAF6, DCAF7, DCDC2, DCUN1D5, DCX, DPP8, DYRK2, DYRK4, E2F7, EDNRB, EEIG2, EIF5B, ELAVL2, ELK4, ENSG00000111780, ENSG00000255835, EPC2,
EPHA2, EPHA5, EPS8, ETV1, EZHIP, FAM168B, FGF16, FOXO3, FUNDC2, GALNT3, GATAD2B, GATC, GDF11, GGACT, GOLGA1, GPM6A, GPR12, GPR180, GRIK1-AS2, HAUS5, HCFC2, HIC2, HIF1AN, HIPK3, HNRNPUL2,
HSPA4L, IFNLR1, IFT74, IKZF2, IMPG2, IRF2, IRF5, ITGB3, KDM1B, KLF13, KMT2A, KREMEN1, LARP1B, LATS2, LEFTY1, LEFTY2, LIN52, LNPEP, LRIT1, LYRM2, MAN1A1, MARCHF5, MBD2, MCCD1, MEX3A,
MGAT5, MIB1, MIX23, MSANTD4, MSH3, MTCH2, MTF1, MTUS1, MXD1, NCOA7, NECAP1, NEUROD4, NFIA, NFIB, NFYA, NLRC5, NOL7, NUFIP2, OTC, PAK2, PALS1, PARG, PARP8, PDE12, PDK3,
PHC3, PHKA1, PIGM, PIK3R3, PLCL1, POLK, PPM1L, PRDM16, PRDM4, PRDM8, PSD3, QTMAN, RAB11A, RAD18, RALGDS, RBFOX2, RBM44, RDX, RELA, RNF180, RPS6KA3, RSBN1L, RUNX2, RYR2, SASH1,
SDC1, SEC62, SETBP1, SETD7, SLC25A37, SMARCC2, SMNDC1, SNRK, SPOP, SPRYD3, SRPRB, ST3GAL5, ST8SIA3, STK40, SUV39H1, SYDE1, SYNC, TENM2, TFAP4, TGFBR2, TIPARP, TMED7, TMEM170B, TMEM64, TMTC2,
TNRC18, TOX, TSEN34, UBE2B, UBN1, UNC5CL, VAMP2, VDR, VKORC1L1, WDCP, WDR26, YIPF7, YWHAZ, ZBTB11, ZBTB41, ZBTB5, ZC3HAV1L, ZCCHC24, ZFP3, ZFX, ZMYND11, ZNF148, ZNF2, ZNF226, ZNF25,
ZNF292, ZNF367, ZNF473, ZNF77, ZNRF3

microRNA family: miR-302-3p/372-3p/373-3p/520-3p
